Organism: Homo sapiens
Source: miEAA, miRTarBase mature

microRNAs (7):
hsa-miR-484 hsa-let-7b-5p hsa-miR-124-3p hsa-miR-92a-3p hsa-miR-877-3p hsa-miR-615-3p hsa-miR-421

microRNA set: HADHA
